Relations of Homo sapiens RGS17 in curated interaction databases, through Pathway Commons

RGS17 interacts with ADRB2 (BioGRID) [PMID 24561123]; AQP1 (IntAct/BioGRID) [PMID 25416956, 32296183]; BOLA2 (BioGRID) [PMID 32296183]; BOLA2B (BioGRID) [PMID 32296183]; CHRD (IntAct/BioGRID) [PMID 32296183]; CRCT1 (IntAct/BioGRID) [PMID 32296183]; CREB5 (IntAct/BioGRID) [PMID 32296183]; DHX37 (BioGRID) [PMID 25416956]; DMWD (IntAct) [PMID 32814053]; GLE1 (IntAct) [PMID 32814053]; GNAI1 (IntAct/BioGRID) [PMID 25416956]; GNAI3 (IntAct/BioGRID) [PMID 25416956]; HINT1 (BioGRID) [PMID 17126529]; HOXA1 (IntAct/BioGRID) [PMID 25416956, 32296183]; HSD3B7 (IntAct/BioGRID) [PMID 32296183]; KLF11 (IntAct) [PMID 32814053]; KRTAP4-11 (IntAct/BioGRID) [PMID 32296183]; KRTAP5-11 (IntAct/BioGRID) [PMID 32296183]; KRTAP5-3 (IntAct/BioGRID) [PMID 32296183]; KRTAP5-4 (IntAct/BioGRID) [PMID 32296183]; KRTAP5-6 (IntAct/BioGRID) [PMID 32296183]; LCE1A (IntAct/BioGRID) [PMID 32296183]; LCE1B (IntAct/BioGRID) [PMID 32296183]; LCE1D (IntAct/BioGRID) [PMID 32296183]; LCE1E (IntAct/BioGRID) [PMID 32296183].
RGS17 interacts with LCE2A (IntAct/BioGRID) [PMID 25416956]; LCE2B (IntAct/BioGRID) [PMID 32296183]; LCE2C (IntAct/BioGRID) [PMID 32296183]; LCE3A (IntAct/BioGRID) [PMID 32296183]; LCE3B (IntAct/BioGRID) [PMID 32296183]; LCE3C (IntAct/BioGRID) [PMID 25416956]; LCE3D (IntAct/BioGRID) [PMID 32296183]; LCE3E (IntAct/BioGRID) [PMID 32296183]; LCE4A (IntAct/BioGRID) [PMID 25416956]; LCE5A (IntAct/BioGRID) [PMID 32296183]; NUFIP2 (IntAct/BioGRID) [PMID 25416956]; OSTM1 (BioGRID/HPRD) [PMID 12826607]; OTX1 (IntAct/BioGRID) [PMID 25416956, 32296183]; PTGER3 (IntAct/BioGRID) [PMID 25416956]; RABEP1 (IntAct/BioGRID) [PMID 21988832]; RBBP8 (IntAct/BioGRID) [PMID 21988832]; RPL10A (IntAct/BioGRID) [PMID 25416956, 32296183]; SLC39A7 (IntAct/BioGRID) [PMID 32296183]; SMCP (IntAct/BioGRID) [PMID 25416956]; SOX2 (BioGRID) [PMID 34732716]; SPRED1 (IntAct) [PMID 32814053]; STUB1 (IntAct/BioGRID) [PMID 32296183]; TBC1D16 (BioGRID) [PMID 25416956]; VASN (IntAct/BioGRID) [PMID 32296183].